Pathway: BIOCARTA_EGFR_SMRTE_PATHWAY
Species: Homo sapiens
Database: MSigDB C2, Enrichment Map gene sets

Genes (11):
- EGF (epidermal growth factor)
- MAP3K1 (mitogen-activated protein kinase kinase kinase 1)
- THRB (thyroid hormone receptor beta)
- RARA (retinoic acid receptor alpha)
- MAP2K1 (mitogen-activated protein kinase kinase 1)
- ZBTB16 (zinc finger and BTB domain containing 16)
- RXRA (retinoid X receptor alpha)
- NCOR2 (nuclear receptor corepressor 2)
- MAPK14 (mitogen-activated protein kinase 14)
- EGFR (epidermal growth factor receptor)
- THRA (thyroid hormone receptor alpha)
